omega peptidase activity (GO:0008242)
Mus musculus, miEAA, GO Annotations indirect mature

microRNAs (1):
mmu-miR-181b-5p
